# postsynaptic density organization

Organism: Gallus gallus
Source: Gene Ontology annotations
Aspect: biological process
Evidence codes: IBA biological aspect of ancestor; IEA electronic annotation

A process that results in the assembly, arrangement of constituent parts, or disassembly of a postsynaptic density, a region that lies adjacent to the cytoplasmic face of the postsynaptic membrane at excitatory synapse.

Genes annotated directly (2):
- CNTNAP1 (contactin associated protein 1): involved in, IEA
- A0A8V0Z6U3: involved in, IBA

Further genes annotated to more specific terms (13):
- C1QL2 (complement component 1, q subcomponent-like 2)
- C1QL3 (complement C1q like 3)
- CADM1 (cell adhesion molecule 1)
- CSMD2 (CUB and Sushi multiple domains 2)
- DLG1 (discs large MAGUK scaffold protein 1)
- DLG2 (discs large MAGUK scaffold protein 2)
- DLG3 (discs large MAGUK scaffold protein 3)
- NRXN1 (neurexin 1)
- NRXN3 (neurexin 3)
- PRICKLE1 (prickle planar cell polarity protein 1)
- RAPSN (receptor associated protein of the synapse)
- RELN (reelin)
- ZDHHC12 (zinc finger DHHC-type containing 12)

Identifier: GO:0097106
Synonyms: post synaptic density organization; post-synaptic density organization; postsynaptic density organisation; PSD organization
Parent terms: is a postsynaptic specialization organization
Child terms with annotated genes: postsynaptic density assembly (7); postsynaptic density protein 95 clustering (1); maintenance of postsynaptic specialization structure (7)
